LINC00472
Homo sapiens, miEAA, NPInter mature

microRNAs (19):
hsa-miR-106a-3p, hsa-miR-219a-5p, hsa-miR-708-3p, hsa-miR-154-3p, hsa-miR-21-3p, hsa-miR-494-3p, hsa-miR-876-5p, hsa-miR-320d, hsa-miR-4429, hsa-miR-409-5p, hsa-miR-320b, hsa-miR-361-3p, hsa-miR-3129-5p, hsa-miR-199b-5p, hsa-miR-5688, hsa-miR-3167, hsa-miR-495-3p, hsa-miR-320c, hsa-miR-199a-5p
